# Tle2

Organism: Mus musculus
Source: miEAA, miRTarBase mature

microRNAs (5):
mmu-miR-3089-5p, mmu-miR-1199-5p, mmu-miR-709, mmu-miR-876-5p, mmu-miR-1195
